Organism: Homo sapiens
Source: DIANA-TarBase v9

Targets supported by PAR-CLIP (114):
- ACOT8 (acyl-CoA thioesterase 8)
- AGO2 (argonaute RISC catalytic component 2)
- ALG2 (ALG2 alpha-1,3/1,6-mannosyltransferase)
- ANP32E (acidic nuclear phosphoprotein 32 family member E)
- ATF6B (activating transcription factor 6 beta)
- BABAM2 (BRISC and BRCA1 A complex member 2)
- BTF3 (basic transcription factor 3)
- C1orf21 (chromosome 1 open reading frame 21)
- CARD8 (caspase recruitment domain family member 8)
- CCND2 (cyclin D2)
- CLUH (CLUH binding protein of NUMT mRNA)
- COP1 (COP1 E3 ubiquitin ligase)
- CPEB2 (cytoplasmic polyadenylation element binding protein 2)
- CPSF2 (cleavage and polyadenylation specific factor 2)
- CREBBP (CREB binding lysine acetyltransferase)
- DDX21 (DExD-box helicase 21)
- DEGS1 (delta 4-desaturase, sphingolipid 1)
- DHX40 (DEAH-box helicase 40)
- DIMT1 (DIM1 rRNA methyltransferase and ribosome maturation factor)
- DMTF1 (cyclin D binding myb like transcription factor 1)
- DNAJA1 (DnaJ heat shock protein family (Hsp40) member A1)
- DYNC1H1 (dynein cytoplasmic 1 heavy chain 1)
- DYRK1A (dual specificity tyrosine phosphorylation regulated kinase 1A)
- EIF4G2 (eukaryotic translation initiation factor 4 gamma 2)
- ELK3 (ETS transcription factor ELK3)
- FAM111B (FAM111 trypsin like peptidase B)
- FAM117A (family with sequence similarity 117 member A)
- FAM234B (family with sequence similarity 234 member B)
- FNDC3B (fibronectin type III domain containing 3B)
- FNIP1 (folliculin interacting protein 1)
- G3BP2 (G3BP stress granule assembly factor 2)
- GNL1 (G protein nucleolar 1)
- GPR174 (G protein-coupled receptor 174)
- HACL1 (2-hydroxyacyl-CoA lyase 1)
- HAPSTR1 (HUWE1 associated protein modifying stress responses)
- HYCC2 (hyccin PI4KA lipid kinase complex subunit 2)
- KCMF1 (potassium channel modulatory factor 1)
- KIF21A (kinesin family member 21A)
- KIF23 (kinesin family member 23)
- KPNA1 (karyopherin subunit alpha 1)
- LATS2 (large tumor suppressor kinase 2)
- LCP1 (lymphocyte cytosolic protein 1)
- LENG8 (leukocyte receptor cluster member 8)
- LOC128125822 (uncharacterized LOC128125822)
- LRIF1 (ligand dependent nuclear receptor interacting factor 1)
- MAML1 (mastermind like transcriptional coactivator 1)
- MAML2 (mastermind like transcriptional coactivator 2)
- MBD6 (methyl-CpG binding domain protein 6)
- MCM6 (minichromosome maintenance complex component 6)
- MIDEAS (mitotic deacetylase associated SANT domain protein)
- MT-CO2 (mitochondrially encoded cytochrome c oxidase II)
- MT-CYB (mitochondrially encoded cytochrome b)
- MTF1 (metal regulatory transcription factor 1)
- NCOR2 (nuclear receptor corepressor 2)
- NR3C1 (nuclear receptor subfamily 3 group C member 1)
- NSL1 (NSL1 component of MIS12 kinetochore complex)
- NUFIP2 (nuclear FMR1 interacting protein 2)
- NUP205 (nucleoporin 205)
- OAS2 (2'-5'-oligoadenylate synthetase 2)
- OXA1L (OXA1L mitochondrial inner membrane insertase)
- PABIR1 (PP2A Aalpha (PPP2R1A) and B55A (PPP2R2A) interacting phosphatase regulator 1)
- PCDH18 (protocadherin 18)
- PERP (p53 apoptosis effector related to PMP22)
- PHB2 (prohibitin 2)
- POLE3 (DNA polymerase epsilon 3, accessory subunit)
- POT1 (protection of telomeres 1)
- PPM1M (protein phosphatase, Mg2+/Mn2+ dependent 1M)
- PRDM2 (PR/SET domain 2)
- PRMT5 (protein arginine methyltransferase 5)
- PRPF8 (pre-mRNA processing factor 8)
- PSME3 (proteasome activator subunit 3)
- RAB11A (RAB11A, member RAS oncogene family)
- RBBP5 (RB binding protein 5, histone lysine methyltransferase complex subunit)
- RIF1 (replication timing regulatory factor 1)
- RNF213 (ring finger protein 213)
- RORA (RAR related orphan receptor A)
- RPN1 (ribophorin I)
- RPRD1A (regulation of nuclear pre-mRNA domain containing 1A)
- SAP18 (Sin3A associated protein 18)
- SCAMP2 (secretory carrier membrane protein 2)
- SCAP (SREBF chaperone)
- SCRIB (scribble planar cell polarity protein)
- SERINC5 (serine incorporator 5)
- SERTAD3 (SERTA domain containing 3)
- SGPP1 (sphingosine-1-phosphate phosphatase 1)
- SMG1 (SMG1 nonsense mediated mRNA decay associated PI3K related kinase)
- SOCS4 (suppressor of cytokine signaling 4)
- SON (SON DNA and RNA binding protein)
- SPOPL (speckle type BTB/POZ protein like)
- SSR2 (signal sequence receptor subunit 2)
- STARD3NL (STARD3 N-terminal like)
- STRN3 (striatin 3)
- STYX (serine/threonine/tyrosine interacting protein)
- SUCO (SUN domain containing ossification factor)
- TBC1D20 (TBC1 domain family member 20)
- TCEANC (transcription elongation factor A N-terminal and central domain containing)
- TCF3 (transcription factor 3)
- TM9SF3 (transmembrane 9 superfamily member 3)
- TMEM184C (transmembrane protein 184C)
- TNRC6B (trinucleotide repeat containing adaptor 6B)
- TRAM2 (translocation associated membrane protein 2)
- TRIB3 (tribbles pseudokinase 3)
- TRIM48 (tripartite motif containing 48)
- TSLIG3B (tRNA splicing ligase complex subunit 3B)
- UBA3 (ubiquitin like modifier activating enzyme 3)
- UBE2A (ubiquitin conjugating enzyme E2 A)
- UBQLN1 (ubiquilin 1)
- VPS54 (VPS54 subunit of GARP complex)
- WASL (WASP like actin nucleation promoting factor)
- ZBTB34 (zinc finger and BTB domain containing 34)
- ZNF280B (zinc finger protein 280B)
- ZNF543 (zinc finger protein 543)
- ZNF622 (zinc finger protein 622)
- ZNF827 (zinc finger protein 827)

microRNA: hsa-miR-3689a-3p
